SMDDR(WBbt:0004971)
Caenorhabditis elegans, WormEnrichr library Anatomic Associations WormBase 2018

Set type: genes associated with an anatomical structure

Genes (36):
- rig-6 (Contactin rig-6)
- flp-22 (SPSAKWMRF-amide 3)
- goa-1 (Guanine nucleotide-binding protein G(o) subunit alpha)
- unc-9 (Innexin;Innexin unc-9)
- unc-17 (Vesicular acetylcholine transporter unc-17)
- unc-103 (Cyclic nucleotide-binding domain-containing protein;Potassium voltage-gated channel unc-103)
- unc-42 (Homeobox protein unc-42)
- add-1 (Adducin-related protein 1;Class II aldolase/adducin N-terminal domain-containing protein)
- acr-16 (Acetylcholine receptor subunit alpha-type acr-16)
- egl-4 (cGMP-dependent protein kinase;cGMP-dependent protein kinase egl-4)
- wrk-1 (Ig-like domain-containing protein)
- glr-5 (GLutamate Receptor family (AMPA))
- unc-47 (Vesicular GABA transporter)
- hlh-16 (BHLH domain-containing protein)
- cho-1 (High-affinity choline transporter 1)
- acr-15 (Acetylcholine receptor subunit alpha-type acr-15)
- ceh-24 (Homeobox protein ceh-24)
- glr-1 (Glutamate receptor 1)
- grk-2 (G protein-coupled receptor kinase 2)
- ast-1 (Transcription factor ast-1)
- lgc-55 (Ligand-Gated ion Channel)
- casy-1 (Calsyntenin C-terminal domain-containing protein;Secreted calsyntenin-1)
- lgc-58 (Ligand-Gated ion Channel)
- lad-2 (Ig-like domain-containing protein;Neuroglian)
- msi-1 (RNA-binding protein Musashi homolog 1)
- ace-4 (Carboxylic ester hydrolase)
- vab-8 (Kinesin-like protein vab-8)
- ctbp-1 (C-terminal-binding protein 1)
- gbb-1 (G-protein coupled receptors family 3 profile domain-containing protein;Gamma-aminobutyric acid type B receptor subunit 1)
- rig-1 (neuRonal IGCAM)
- unc-7 (Innexin;Innexin unc-7)
- ace-3 (Carboxylic ester hydrolase)
- pxf-1 (Rap guanine nucleotide exchange factor;Rap guanine nucleotide exchange factor 2)
- ntr-2 (Nematocin receptor 2)
- acc-1 (Acetylcholine-gated chloride channel subunit acc-1;Ligand-gated ion channel 50)
- trp-1 (Transient receptor ion channel domain-containing protein;Transient-receptor-potential-like protein)
